Organism: Rattus norvegicus
Source: Gene Ontology annotations
Aspect: biological process
Evidence codes: IEA electronic annotation; ISO sequence orthology

Genes annotated directly (4):
- Cracd (capping protein inhibiting regulator of actin dynamics): involved in, ISO
- Washc2c (WASH complex subunit 2C): involved in, ISO
- Carmil1 (capping protein regulator and myosin 1 linker 1): involved in, IEA; ISO
- Carmil2 (capping protein regulator and myosin 1 linker 2): involved in, ISO

GO term: negative regulation of barbed-end actin filament capping
Any process that stops, prevents or reduces the frequency, rate or extent of barbed-end actin filament capping.
Identifier: GO:2000813
Synonyms: negative regulation of barbed-end actin capping activity; negative regulation of barbed-end F-actin capping activity; negative regulation of plus-end actin filament capping activity; negative regulation of plus-end F-actin capping activity
Parent terms: is a positive regulation of actin filament depolymerization; is a positive regulation of actin filament polymerization; is a negative regulation of cellular component organization; is a regulation of barbed-end actin filament capping
Regulates: negatively regulates barbed-end actin filament capping
